Organism: Nakaseomyces glabratus CBS 138
Source: Gene Ontology annotations
Aspect: biological process
Evidence codes: IEA electronic annotation

Genes annotated directly (1):
- CAGL0H03949g: acts upstream of or within, IEA

GO term: nuclear-transcribed mRNA catabolic process, no-go decay
The chemical reactions and pathways resulting in the breakdown of the transcript body of a nuclear-transcribed mRNA with stalls in translation elongation.
Identifier: GO:0070966
Synonyms: no-go decay; no-go mRNA decay; nuclear-transcribed mRNA breakdown, no-go decay; nuclear-transcribed mRNA catabolism, no-go decay; nuclear-transcribed mRNA degradation, no-go decay
Parent terms: is a nuclear-transcribed mRNA catabolic process
